NONHSAG029029
Homo sapiens, miEAA, NPInter mature

microRNAs (9):
- hsa-miR-520f-3p
- hsa-miR-519d-3p
- hsa-miR-106a-3p
- hsa-miR-20b-3p
- hsa-miR-106b-3p
- hsa-miR-93-3p
- hsa-miR-338-3p
- hsa-miR-526b-3p
- hsa-miR-299-3p
